# ionic stress resistance: decreased (potassium(1+))

Organism: Saccharomyces cerevisiae S288C
Source: Saccharomyces Genome Database phenotype annotations

Genes whose perturbation gives this phenotype (2):
- PMP3 (Pmp3p): null, classical genetics, potassium chloride (1.5M), increased sensitivity to K+ relative to wt PMID:39245192
- SIR2 (NAD-dependent histone deacetylase SIR2): null, classical genetics PMID:26329457

Parent terms: is a ionic stress resistance: decreased
